GO term: collagen type XIX trimer
Species: Sus scrofa
Database: Gene Ontology annotations
Description: A collagen homotrimer made of three alpha1(XIX) collagen chains, each presenting interrupted triple helical collagen domains. Localizes to basement membrane ECMs, not known to associate with any fibrillar collagens that are predominantly found in the interstitial extracellular matrix.
Identifier: GO:1990318
Parent terms: is a collagen trimer; is a extracellular protein-containing complex; part of collagenous component of basement membrane
Aspect: cellular component
Evidence codes: IEA electronic annotation

Genes annotated directly (1):
- COL19A1 (collagen type XIX alpha 1 chain): part of, IEA
